Relations of Homo sapiens TCP11 in curated interaction databases, through Pathway Commons

TCP11 interacts with AIMP2 (IntAct/BioGRID) [PMID 32296183]; APP (BioGRID) [PMID 21832049]; FANCF (IntAct/BioGRID) [PMID 32296183]; GRAPL (IntAct/BioGRID) [PMID 32296183]; GSTZ1 (IntAct/BioGRID) [PMID 32296183]; IKBKG (IntAct/BioGRID) [PMID 20098747]; KRTAP13-3 (IntAct/BioGRID) [PMID 32296183]; LMBRD1 (IntAct/BioGRID) [PMID 32296183]; MAP2K1 (IntAct/BioGRID) [PMID 32296183]; MED28 (IntAct/BioGRID) [PMID 32296183]; NPFFR1 (IntAct/BioGRID) [PMID 32296183]; RB1 (BioGRID) [PMID 15221456]; VAV2 (IntAct/BioGRID) [PMID 18654987]; ZNF688 (IntAct/BioGRID) [PMID 32296183]; ZNF785 (BioGRID) [PMID 32296183].